negative regulation of apolipoprotein A-I-mediated signaling pathway
Homo sapiens, Gene Ontology annotations

Any process that stops, prevents or reduces the frequency, rate or extent of apolipoprotein A-I-mediated signaling pathway.

Identifier: GO:1905095
Synonyms: down regulation of apolipoprotein A-I-mediated signaling pathway; down regulation of apolipoprotein A-I-mediated signalling pathway; down-regulation of apolipoprotein A-I-mediated signaling pathway; down-regulation of apolipoprotein A-I-mediated signalling pathway; downregulation of apolipoprotein A-I-mediated signaling pathway; downregulation of apolipoprotein A-I-mediated signalling pathway
Parent terms: is a negative regulation of signal transduction; is a regulation of apolipoprotein A-I-mediated signaling pathway
Regulates: negatively regulates apolipoprotein A-I-mediated signaling pathway
Aspect: biological process
Evidence codes: IDA direct assay

Genes annotated directly (1):
- MIR19B1 (microRNA 19b-1): involved in, IDA PMID:25084135
